Wagr Syndrome
Homo sapiens, Harmonizome dataset DisGeNET Gene-Disease Associations

A chromosomal disease that is a nephroblastoma that results_in a rare genetic syndrome in which affected children are predisposed to develop Wilms tumor, Aniridia (absence of the colored part of the eye, the iris), genitourinary anomalies, and mental retardation. The condition results from a deletion on chromosome 11 resulting in the loss of several genes. As such, it is one of the best studied examples of a condition caused by loss of neighbouring (contiguous) genes. (Human Disease Ontology, DOID_14515)

Link: https://www.disgenet.org/browser/0/1/0/C0206115
Set type: disease
Association: gene-disease associations curated from genetic association studies
Measurement: genetic association by data aggregation from genome-wide association and other genetic association studies

Genes (11):
- WT1 (WT1 transcription factor)
- BDNF (brain derived neurotrophic factor)
- PRRG4 (proline rich and Gla domain 4)
- PAX6 (paired box 6)
- HRAS (HRas proto-oncogene, GTPase)
- LMO2 (LIM domain only 2)
- CAT (catalase)
- LUZP2 (leucine zipper protein 2)
- LGR4 (leucine rich repeat containing G protein-coupled receptor 4)
- MPPED2 (metallophosphoesterase domain containing 2)
- ELP4 (elongator acetyltransferase complex subunit 4)
